Organism: Homo sapiens
Source: Harmonizome dataset HPO Gene-Disease Associations
Set type: phenotype
Association: gene-phenotype associations by mapping disease genes to disease phenotypes
Measurement: association by data aggregation

Genes (134):
- ABCA12 (ATP binding cassette subfamily A member 12)
- ACOX1 (acyl-CoA oxidase 1)
- ACTB (actin beta)
- ACTG1 (actin gamma 1)
- AHI1 (Abelson helper integration site 1)
- AKT3 (AKT serine/threonine kinase 3)
- ALX3 (ALX homeobox 3)
- ANKRD11 (ankyrin repeat domain 11)
- ARL13B (ARF like GTPase 13B)
- ARL6 (ARF like GTPase 6)
- ARVCF (ARVCF delta catenin family member)
- B9D1 (B9 domain containing 1)
- B9D2 (B9 domain containing 2)
- BBIP1 (BBSome interacting protein 1)
- BBS1 (Bardet-Biedl syndrome 1)
- BBS10 (Bardet-Biedl syndrome 10)
- BBS12 (Bardet-Biedl syndrome 12)
- BBS2 (Bardet-Biedl syndrome 2)
- BBS4 (Bardet-Biedl syndrome 4)
- BBS5 (Bardet-Biedl syndrome 5)
- BBS7 (Bardet-Biedl syndrome 7)
- BBS9 (Bardet-Biedl syndrome 9)
- BCOR (BCL6 corepressor)
- BHLHA9 (basic helix-loop-helix family member a9)
- BLM (BLM RecQ like helicase)
- BMP4 (bone morphogenetic protein 4)
- BMPR1B (bone morphogenetic protein receptor type 1B)
- CC2D2A (coiled-coil and C2 domain containing 2A)
- CCDC22 (CCC complex scaffolding subunit CCDC22)
- CCND2 (cyclin D2)
- CD96 (CD96 molecule)
- CEP290 (centrosomal protein 290)
- CEP41 (centrosomal protein 41)
- CHD7 (chromodomain helicase DNA binding protein 7)
- CHL1 (cell adhesion molecule L1 like)
- CNTN4 (contactin 4)
- COL2A1 (collagen type II alpha 1 chain)
- COMT (catechol-O-methyltransferase)
- CPLANE1 (ciliogenesis and planar polarity effector complex subunit 1)
- CRBN (cereblon)
- CSPP1 (centrosome and spindle pole associated protein 1)
- DDX59 (DEAD-box helicase 59)
- DHCR7 (7-dehydrocholesterol reductase)
- DYNC2H1 (dynein cytoplasmic 2 heavy chain 1)
- DYNC2I1 (dynein 2 intermediate chain 1)
- DYNC2I2 (dynein 2 intermediate chain 2)
- EFNB1 (ephrin B1)
- EFTUD2 (elongation factor Tu GTP binding domain containing 2)
- EVC (EvC ciliary complex subunit 1)
- EVC2 (EvC ciliary complex subunit 2)
- FGF10 (fibroblast growth factor 10)
- FGFR2 (fibroblast growth factor receptor 2)
- FGFR3 (fibroblast growth factor receptor 3)
- FLII (FLII actin remodeling protein)
- FLNA (filamin A)
- FNBP4 (formin binding protein 4)
- GDF5 (growth differentiation factor 5)
- GJA1 (gap junction protein alpha 1)
- GJB6 (gap junction protein beta 6)
- GLI2 (GLI family zinc finger 2)
- GLI3 (GLI family zinc finger 3)
- GP1BB (glycoprotein Ib platelet subunit beta)
- GPC3 (glypican 3)
- GPC4 (glypican 4)
- HIRA (histone cell cycle regulator)
- HOXA13 (homeobox A13)
- HOXD13 (homeobox D13)
- HYLS1 (HYLS1 centriolar and ciliogenesis associated)
- IFT140 (intraflagellar transport 140)
- IFT172 (intraflagellar transport 172)
- IFT27 (intraflagellar transport 27)
- IFT80 (intraflagellar transport 80)
- INPP5E (inositol polyphosphate-5-phosphatase E)
- KIF7 (kinesin family member 7)
- LBR (lamin B receptor)
- LETM1 (leucine zipper and EF-hand containing transmembrane protein 1)
- LMBR1 (limb development membrane protein 1)
- LZTFL1 (leucine zipper transcription factor like 1)
- MBTPS2 (membrane bound transcription factor peptidase, site 2)
- MIPOL1 (mirror-image polydactyly 1)
- MKKS (MKKS centrosomal shuttling protein)
- MKS1 (MKS transition zone complex subunit 1)
- NAA10 (N-alpha-acetyltransferase 10, NatA catalytic subunit)
- NEK1 (NIMA related kinase 1)
- NELFA (negative elongation factor complex member A)
- NPHP1 (nephrocystin 1)
- NSD2 (nuclear receptor binding SET domain protein 2)
- OFD1 (OFD1 centriole and centriolar satellite protein)
- PDE6D (phosphodiesterase 6D)
- PHF8 (PHD finger protein 8)
- PIK3CA (phosphatidylinositol-4,5-bisphosphate 3-kinase catalytic subunit alpha)
- PIK3R1 (phosphoinositide-3-kinase regulatory subunit 1)
- PIK3R2 (phosphoinositide-3-kinase regulatory subunit 2)
- PORCN (porcupine O-acyltransferase)
- PTCH1 (patched 1)
- RAB23 (RAB23, member RAS oncogene family)
- RAI1 (retinoic acid induced 1)
- RPGRIP1 (RPGR interacting protein 1)
- RPGRIP1L (RPGRIP1 like)
- SALL1 (spalt like transcription factor 1)
- SALL4 (spalt like transcription factor 4)
- SC5D (sterol-C5-desaturase)
- SDCCAG8 (SHH signaling and ciliogenesis regulator SDCCAG8)
- SEMA3E (semaphorin 3E)
- SETBP1 (SET binding protein 1)
- SH2B1 (SH2B adaptor protein 1)
- SHH (sonic hedgehog signaling molecule)
- SMOC1 (SPARC related modular calcium binding 1)
- TBX1 (T-box transcription factor 1)
- TBX3 (T-box transcription factor 3)
- TCTN1 (tectonic family member 1)
- TCTN2 (tectonic family member 2)
- TCTN3 (tectonic family member 3)
- TFAP2A (transcription factor AP-2 alpha)
- TFAP2B (transcription factor AP-2 beta)
- TGFBR1 (transforming growth factor beta receptor 1)
- TMCO1 (transmembrane and coiled-coil domains 1)
- TMEM138 (transmembrane protein 138)
- TMEM216 (transmembrane protein 216)
- TMEM231 (transmembrane protein 231)
- TMEM237 (transmembrane protein 237)
- TMEM67 (transmembrane protein 67)
- TRIM32 (tripartite motif containing 32)
- TTC21B (tetratricopeptide repeat domain 21B)
- TTC8 (tetratricopeptide repeat domain 8)
- TWIST1 (twist family bHLH transcription factor 1)
- UFD1 (ubiquitin recognition factor in ER associated degradation 1)
- WASHC5 (WASH complex subunit 5)
- WDPCP (WD repeat containing planar cell polarity effector)
- WDR19 (WD repeat domain 19)
- WDR35 (WD repeat domain 35)
- WNT7A (Wnt family member 7A)
- ZIC3 (Zic family zinc finger 3)
- ZNF423 (zinc finger protein 423)

Gene list: hand polydactyly
A kind of polydactyly characterized by the presence of a supernumerary finger or fingers. (Human Phenotype Ontology, HP_0001161)
Link: http://compbio.charite.de/hpoweb/showterm?id=HP:0001161
